Disease: nephrogenic diabetes insipidus type 2
Species: Homo sapiens
Database: Rat Genome Database disease ontology annotations
Description: A nephrogenic diabetes insipidus that is characterized by the inability of the renal collecting ducts to absorb water in response to antidiuretic hormone and that has material basis in heterozygous, homozygous, or compound heterozygous mutation in the gene encoding the aquaporin-2 water channel (AQP2), which maps to chromosome 12q13.
Identifier: DOID:0081061
Synonyms: AQP2-RELATED DISORDER; autosomal nephrogenic diabetes insipidus; autosomal nephrogenic diabetes insipidus-2; NDI2; Nephrogenic Diabetes Insipidus 2; Nephrogenic Diabetes Insipidus, Type II
Parent terms: is a autosomal dominant disease; is a autosomal recessive disease; is a nephrogenic diabetes insipidus
Evidence codes: IAGP association of genotype and phenotype; ISS sequence or structural similarity

Genes annotated directly (1):
- AQP2 (aquaporin 2): IAGP from ClinVar; IAGP from OMIM; IAGP from ClinVar PMID:10564236; 2 more
